Organism: Caenorhabditis elegans
Source: ChIP-Atlas target genes
Method: ChIP-seq peaks within 1 kb of the transcription start site, averaged over public experiments; at most 1,000 genes are listed

Genes ranked by mean peak score (178):
Y80D4G.2, C26H9A.3, Y62E10A.3, K08D8.6, K08D8.1, fbxa-75, clec-9, Y57G11C.8, trf-2, sre-47, ZK1053.2, clc-23, Y51B9A.5, elk-2, pck-2, Y1A5A.1, C36E8.6, Y8A9A.2, C53C11.4, Y23H5B.3, Y41E3.13, fbxa-221, asp-19, mog-4, Y47H10A.4,
F16G10.6, tasp-1, rnf-113, K01G5.10, rpl-15, K11H12.8, K11H12.1, age-1, F44E5.4, rpa-2, rpl-3, rgs-8.2, clec-223, K08F11.1, Y106G6E.8, tag-340, nhl-2, sec-61.G, F32D8.7, F32D8.13, ugtp-1, sma-2, epg-9, serp-1.1, rpl-18A,
cyc-2.1, Y17G9B.5, eel-1, cox-5A, set-16, drr-2, cdc-48.1, F39E9.14, srh-246, iff-2, F54C9.14, C52E2.3, C52E2.2, rps-19, hsr-9, nhr-68, H12C20.7, srh-70, ceh-99, cbp-1, rpl-35, cls-2, R107.5, M02F4.2, mdt-26,
ift-43, fut-3, rpl-12, lin-54, lelo-2, nlp-4, F59C6.18, wwp-1, icd-2, cpt-3, lgg-2, trap-3, sec-61.B, cnk-1, ins-13, egg-5, his-37, C50F4.6, xbp-1, hsp-3, C15H9.5, B0507.3, tos-1, puf-9, atat-2,
nhr-141, rps-24, mif-4, ipla-6, kin-14, F19B2.5, ZK1248.17, H41C03.3, epn-1, ufbp-1, ZK1290.5, C06B3.6, spcs-3, K12H4.5, K12H4.3, Y105C5A.10, F09E10.1, rocf-1, pqn-71, ska-3, rps-12, wip-1, larp-1, ints-8, crt-1,
lig-4, akap-17A, clk-2, C07H6.2, mcrs-1, atp-1, bag-1, haf-9, C04A11.5, srz-62, ppm-2, cebp-1, fbxb-72, ftt-2, wbp-4, T13B5.9, F56G4.6, F55C5.17, ego-1, srh-269, Y75B12B.11, Y53F4B.7, pph-5, fbxb-58, best-18,
lgg-1, Y54G11A.2, C32D5.8, C42D4.13, srlf-7, irld-1, Y52D5A.2, W09C5.12, fil-2, T27A8.7, acs-4, tatn-1, lep-2, egrh-2, cpt-2, Y41C4A.22, C08F8.9, T02E1.2, fbxa-202, F52G2.3, kel-3, unc-43, ikke-1, R107.2, nhr-35,
W07G1.1, zip-5, ercc-1

Factor: sma-4 (Dwarfin sma-4;MH2 domain-containing protein)
